Gene set: translocator
Organism: Homo sapiens
Source: Harmonizome dataset GeneRIF Biological Term Annotations
Set type: biological term
Association: gene-biological term associations from literature-supported statements describing functions of genes
Measurement: association by literature curation

Genes (12):
- AGK (acylglycerol kinase)
- AHR (aryl hydrocarbon receptor)
- AHRR (aryl hydrocarbon receptor repressor)
- ARNT (aryl hydrocarbon receptor nuclear translocator)
- BCL2L13 (BCL2 like 13)
- CDC50A (cell division cycle 50 P4-ATPase accessory subunit A)
- HIF1A (hypoxia inducible factor 1 subunit alpha)
- SIM1 (SIM bHLH transcription factor 1)
- SIM2 (SIM bHLH transcription factor 2)
- SLC25A4 (solute carrier family 25 member 4)
- SNCA (synuclein alpha)
- TSPO (translocator protein)
